Organism: Homo sapiens
Source: Harmonizome dataset GeneRIF Biological Term Annotations
Set type: biological term
Association: gene-biological term associations from literature-supported statements describing functions of genes
Measurement: association by literature curation

Genes (9):
P2RX1, P2RX6, PVALB, P2RX4, CDK5, P2RX2, P2RX3, TRPV2, TRPV1

Gene list: p2x3
